# Disorder of endocrine ovary

Organism: Homo sapiens
Source: Enrichr library DisGeNET
Set type: genes associated with a disease
Resource: https://www.disgenet.org

Genes (13):
CARTPT, COMT, ESR1, FMR1, FOXL2, GALT, GDF9, HDAC3, LEP, NCOR1, PGD, PPARG, SHBG
